Organism: Homo sapiens
Source: ChEA3, ARCHS4 co-expression library
Content: the 300 genes whose expression follows the factor's most closely across public RNA-seq samples

Co-expressed genes (300):
SPATA18 CCDC33 LRRC71 CFAP157 CDHR3 CFAP100 CFAP70 CCDC17 LRRC46 SAXO2 DNAI1 CLXN UBXN10 RSPH1 SPAG6 VWA3B DNAH3 CCDC78 FAM216B CFAP65 GAS2L2 CFAP45 CFAP73 CFAP43 WDR38
DNAI2 MS4A8 DNAH10 DCDC2B DNAAF3 ODAD1 TEKT1 SNTN MAP3K19 ZMYND10 PLEKHS1 LDLRAD1 ZBBX FHAD1 FOXJ1 CD164L2 TMEM190 DTHD1 VWA3A DNAAF1 DNAH2 CIBAR2 CCDC187 DNAH12 ODAD2
MARCHF10 CFAP57 CCDC190 MAPK15 TUBB4B DNAH9 CAPSL DRC3 SPAG17 CFAP44 DNAH6 CFAP46 APOBEC4 DNAH5 CIMAP3 NWD1 DRC1 LRRC23 ROPN1L CLK2P1 CFAP91 FANK1 HYDIN TPPP3 CROCC2
ALMS1 TTLL8 SPEF2 SCGB1A1 TSPAN1 ANKRD66 STOML3 TUBA4B ECT2L LRRC10B CAPS CCDC146 SPEF1 DDX4 CHST9 SLC44A4 ARMC3 TCP11 CYP4B1 RSPH4A DNM1P30 PLEKHG7 AGBL2 LOC102723475 CPAP
CSE1L UBQLN3 CFAP52 SPEM1 MORN5 RIBC1 CFAP263 H1-7 CNGA4 RGS22 PGK2 ADGB POMGNT2 CYP2F1 DZIP1L DLEC1 AK8 TMEM231 WDR25 VN1R32P ODF2 SPATA31F1 NSUN7 ACSBG2 HDGFL1
DNAH11 FOXR1 TPD52L3 TEKT2 KIF2B ZBTB48 NEK10 DNAJA4 SMCP ODF1 ZSCAN5B TSSK2 TPPP2 GTF3C4 PRM2 KIF2C SPAG8 DYDC2 SPATA22 SPATA31D5P DNALI1 IFT172 FAM81B TTC29 CIMIP2B
SPATA31D1 SPATA3 SMKR1 RP1 AKAP4 ALDH3B1 CCT2 MAJIN ADAD1 SPATA31C2 DAZL BOD1L2 NOLC1 CFAP77 TSNAXIP1 SQSTM1P1 BPIFB1 ACTRT2 PRR29 TTLL9 CEP55 TRIM42 SPZ1 CDS1 RSPH10B
SPPL2C CABS1 SRRM5 PRAMEF4 XPO5 TRMT5 FSCB ABCA13 CETN2 CCDC196 TXNDC2 CFAP126 BPIFA3 ODAD3 DNAH7 TPX2 MUC16 SCGB3A1 DUXA EXO1 SPATA31A1 TEKT4 ERICH3 SMC1B RACGAP1
SPAG5 KIF24 CLIC6 GTF2IP20 SPANXN1 TDRD15 TSPAN19 NEK11 STIP1 CNOT1 NHLRC4 GARIN5B GARIN3 CDC6 GARIN1B TEX15 TIMM8A CCT3 KHDC1P1 HOMER2P1 TSSK1B BRDT GOLGA8K PCSK4 DRC7
PRAMEF25 LRRC74A GTF2IP12 PRAMEF15 WFDC6 EFHC1 GOLGA6L2 CKAP5 TBC1D28 PRR30 DYNLRB2 JPT2 GOLGA6B CIMAP1D NUP153 FAM187B METTL1 DTL TCP1 ATP2C2 HIGD1AP10 GARIN6 TBC1D3P1 CCDC54 GOLGA6L10
UBQLNL CACNG6 GOLGA6D MBD3L2 MSMB DUSP21 SPATA31A5 FANCI CFAP184 GTF2IP5 FKBP6 GOLGA6L7 LEUTX GOLGA6L22 PRAMEF11 TSGA10 SPATA31A3 HOMER2P2 ST6GALNAC2 MAGEB2 RNF151 CELSR1 TPTE MDH1B PRAMEF19
UNC119B LRRIQ1 GIGYF2 CCDC73 SERPINB11 TPRX2 SPATA31D3 TPRX1 PRAMEF5 ODAD4 STIL PHF8 PRSS58 FNDC8 FBXO47 CEP152 ZNF551 BUB1 TTLL6 NKX2-4 CDCA5 CFAP99 CCDC89 OR6B2 NUP210L

Transcription factor: ZNF473 (zinc finger protein 473)
